Structure: pancreas primordium
Species: Mus musculus
Database: Alliance of Genome Resources curated wild-type expression
Identifier: EMAPA:17066
Parent terms: part of foregut-midgut junction
Child terms with annotated genes: pancreas primordium dorsal bud (49); pancreas primordium ventral bud (18); pancreas primordium epithelium (22); pancreas primordium mesenchyme (10)
Aspect: anatomical structure

Genes expressed here (161):
- Ins2: (TS16, RT-PCR) PMID:1371010; (TS19, immunohistochemistry) PMID:31323030; 16 more
- Nes: (TS17, immunohistochemistry) PMID:14706695; (TS18, immunohistochemistry) PMID:17366624; 1 more
- Tinagl1: (TS18, RNA in situ) PMID:31323030
- Abcc8: (TS19, RT-PCR) PMID:18554416
- Nkx3-2: (TS17, RNA in situ) PMID:11523821
- Nkx2-3 (NK2 homeobox 3): (TS19, RT-PCR) PMID:18554416
- Ctnnb1: (TS19, immunohistochemistry) PMID:31323030; (TS19, immunohistochemistry) PMID:16899237
- Lats1: (TS16, immunohistochemistry) PMID:40081783; (TS19, immunohistochemistry) PMID:40081783; 1 more
- Mafb: (TS19, immunohistochemistry) PMID:16580660; (TS17, immunohistochemistry) PMID:16580660
- Serpinb13: (TS19, immunohistochemistry) PMID:33827974
- Eps8l2: (TS18, RNA in situ) PMID:31323030
- Slc2a3: (TS16, RNA in situ) PMID:25892112
- Tcf15: (TS17, RNA in situ) PMID:7597044
- F3: (TS15, immunohistochemistry) PMID:8686734
- Krt19: (TS19, immunohistochemistry) PMID:33827974
- Hmga1: (TS17, RNA in situ) PMID:8957086
- Nf2: (TS17, immunohistochemistry) PMID:40081783; (TS19, immunohistochemistry) PMID:40081783
- Sytl4: (TS19, RT-PCR) PMID:18554416
- Casp3: (TS17, immunohistochemistry) PMID:16899237; (TS19, immunohistochemistry) PMID:16899237
- Pou3f4: (TS17, immunohistochemistry) PMID:12049785
- Hoxa6: (TS19, RT-PCR) PMID:26450967
- Pcsk1: (TS17, immunohistochemistry) PMID:12049785
- Tjp1 (tight junction protein 1): (TS19, immunohistochemistry) PMID:20003423; (TS17, immunohistochemistry) PMID:22275141; 1 more
- Foxa3: (TS17, RNA in situ) PMID:8187630; (TS19, RNA in situ) PMID:8187630
- Sox13: (TS17, RT-PCR) PMID:16306355; (TS17, RNA in situ) PMID:12815626
- Notch3: (TS17, RNA in situ) PMID:10842072
- Onecut2: (TS17, RNA in situ) PMID:12971999; (TS15, RNA in situ) PMID:12781686; 2 more
- Xbp1: (TS19, RNA in situ) PMID:7693055
- Spp2: (TS18, RNA in situ) PMID:31323030
- Sfrp1: (TS19, RT-PCR) PMID:18554416
- Sox10: (TS17, knock-in reporter) PMID:12815626
- Foxa2: (TS17, RNA in situ) PMID:8187630; (TS19, RNA in situ) PMID:8187630; 6 more
- Pax4: (TS19, RT-PCR) PMID:10567552; (TS17, RNA in situ) PMID:10677506
- St14: (TS19, RT-PCR) PMID:18554416
- Foxa1: (TS17, RNA in situ) PMID:8187630; (TS15, RNA in situ) PMID:8187630; 1 more
- Shh: (TS17, RNA in situ) PMID:26932670
- Fgf10: (TS19, RNA in situ) PMID:12917290; (TS15, RNA in situ) PMID:11748146; 2 more
- Rbp1: (TS19, RT-PCR) PMID:18554416
- Ptprn2: (TS17, RNA in situ) PMID:8681804; (TS17, immunohistochemistry) PMID:22372950; 1 more
- Axin2: (TS17, knock-in reporter) PMID:18452912
- Gata6: (TS17, RT-PCR) PMID:15539431; (TS19, RT-PCR) PMID:15539431
- Tle6: (TS19, RT-PCR) PMID:18554416
- Kirrel2: (TS15, RNA in situ) PMID:22205279; (TS17, RNA in situ) PMID:22205279
- Nr5a2: (TS15, RNA in situ) PMID:12972592
- Rbm47: (TS15, RNA in situ) PMID:24916387
- Mir7-1: (TS18, RT-PCR) PMID:22186137; (TS18, RNA in situ) PMID:22186137; 1 more
- Sfrp5 (secreted frizzled-related sequence protein 5): (TS15, RNA in situ) PMID:19382941; (TS19, RT-PCR) PMID:18554416
- Pamr1: (TS19, RT-PCR) PMID:18554416
- Ptf1a: (TS16, immunohistochemistry) PMID:11960711; (TS17, immunohistochemistry) PMID:22372950; 10 more
- Isl2: (TS15, immunohistochemistry) PMID:23006325; (TS17, immunohistochemistry) PMID:23006325
- Ambp: (TS19, RT-PCR) PMID:18554416; (TS17, immunohistochemistry) PMID:12204273
- Sox11 (SRY (sex determining region Y)-box 11): (TS17, RNA in situ) PMID:12815626; (TS17, RT-PCR) PMID:16306355
- Adam9: (TS15, immunohistochemistry) PMID:15739225; (TS16, immunohistochemistry) PMID:15739225
- Eppk1: (TS15, immunohistochemistry) PMID:19382941
- Irx2: (TS19, RNA in situ) PMID:11520674; (TS19, RT-PCR) PMID:18554416
- Sox9: (TS19, RT-PCR) PMID:17448459; (TS17, immunohistochemistry) PMID:17563382; 4 more
- Hoxb6: (TS19, RT-PCR) PMID:26450967
- Cryba2: (TS19, RT-PCR) PMID:18554416
- Sox2: (TS17, RT-PCR) PMID:16306355
- Hepacam2: (TS19, RT-PCR) PMID:18554416
- Pdx1: (TS19, RT-PCR) PMID:18554416; (TS17, immunohistochemistry) PMID:21867776; 61 more
- Ghrl: (TS17, immunohistochemistry) PMID:21750032
- Sox15: (TS19, RT-PCR) PMID:17448459
- Hs6st2 (heparan sulfate 6-O-sulfotransferase 2): (TS15, RNA in situ) PMID:15499561
- Hoxc6: (TS19, RT-PCR) PMID:26450967
- Glb1l2: (TS19, RT-PCR) PMID:18554416
- Gdf11: (TS18, RNA in situ) PMID:16964608
- Gast: (TS19, RT-PCR) PMID:18554416
- Arx: (TS19, RT-PCR) PMID:18554416; (TS15, immunohistochemistry) PMID:21856296; 3 more
- Hnf1a: (TS19, RT-PCR) PMID:17448459
- Mir7-2: (TS19, RT-PCR) PMID:22186137; (TS18, RNA in situ) PMID:22186137; 1 more
- Cldn1: (TS17, immunohistochemistry) PMID:22275141
- Prox1: (TS17, immunohistochemistry) PMID:31323030; (TS15, immunohistochemistry) PMID:19097184; 4 more
- Cldn3: (TS17, immunohistochemistry) PMID:22275141
- Habp2 (hyaluronic acid binding protein 2): (TS19, RT-PCR) PMID:18554416
- Afp: (TS19, RNA in situ) PMID:11430694
- Notch2: (TS19, RNA in situ) PMID:10842072
- Notch4 (notch 4): (TS17, RNA in situ) PMID:10842072
- Tekt2 (tektin 2): (TS19, RT-PCR) PMID:18554416
- Cdkn1a: (TS19, RT-PCR) PMID:16899237; (TS19, RT-PCR) PMID:18554416; 1 more
- Mnx1: (TS15, immunohistochemistry) PMID:19097184; (TS17, immunohistochemistry) PMID:26440894
- Tcf12: (TS18, RT-PCR) PMID:8861960
- Hif1a: (TS17, immunohistochemistry) PMID:25186293
- Lats2: (TS15, immunohistochemistry) PMID:31323030; (TS16, immunohistochemistry) PMID:40081783; 1 more
- Pyy: (TS15, RNA in situ) PMID:20153842
- Gipr: (TS19, RT-PCR) PMID:21270265; (TS19, immunohistochemistry) PMID:21270265
- Notch1: (TS17, RNA in situ) PMID:10842072; (TS15, RNA in situ) PMID:10842072
- Tbx2: (TS17, RNA in situ) PMID:21867776; (TS15, RNA in situ) PMID:21867776
- Wwtr1: (TS19, immunohistochemistry) PMID:40081783; (TS17, immunohistochemistry) PMID:40081783
- Slc38a5: (TS19, RT-PCR) PMID:18554416
- Tm4sf4: (TS17, RNA in situ) PMID:21750032
- Tlx1: (TS19, knock-in reporter) PMID:11356032; (TS17, RNA in situ); 1 more
- Rfx6: (TS17, immunohistochemistry) PMID:20040487; (TS15, immunohistochemistry) PMID:20040487
- Crabp2: (TS19, RT-PCR) PMID:18554416
- Spink1: (TS19, knock-in reporter) PMID:18386042; (TS19, RNA in situ) PMID:18386042
- Fzd7: (TS19, RNA in situ) PMID:18364260
- Nepn: (TS15, RNA in situ) PMID:25209250; (TS17, RNA in situ) PMID:25209250
- Rbpjl: (TS19, RT-PCR) PMID:18554416
- F11r: (TS19, RT-PCR) PMID:18554416
- Tcf19: (TS17, RNA in situ) PMID:23860123
- Clu: (TS19, RT-PCR) PMID:18554416; (TS18, RNA in situ) PMID:31323030
- Srsf10: (TS19, RT-PCR) PMID:18554416
- Wnt5b: (TS19, RNA in situ) PMID:18364260
- Hnf1b (HNF1 homeobox B): (TS15, immunohistochemistry) PMID:17996499; (TS16, knock-in reporter) PMID:10518496; 1 more
- Tbx3: (TS17, RNA in situ) PMID:21867776; (TS15, RNA in situ) PMID:21867776
- Rbp4: (TS19, RNA in situ) PMID:12663486; (TS19, RT-PCR) PMID:18554416
- Fn1: (TS17, immunohistochemistry) PMID:8937746
- Dusp1: (TS19, RT-PCR) PMID:18554416
- Cdkn1b: (TS17, RT-PCR) PMID:16899237; (TS19, RT-PCR) PMID:16899237
- Akr1c19 (aldo-keto reductase family 1, member C19): (TS15, RNA in situ) PMID:21362171
- Vnn1: (TS19, immunohistochemistry) PMID:31323030
- Pcsk5: (TS19, RNA in situ) PMID:16354705
- Nkx6-2: (TS17, RNA in situ) PMID:16326147; (TS15, RNA in situ) PMID:16326147
- Gata4 (GATA binding protein 4): (TS19, RT-PCR) PMID:15539431; (TS17, RT-PCR) PMID:15539431
- Ppy: (TS16, RT-PCR) PMID:1371010; (TS19, RT-PCR) PMID:17448459; 1 more
- Pax6 (paired box 6): (TS19, RT-PCR) PMID:10319322; (TS18, immunohistochemistry) PMID:10825208; 1 more
- Extl3: (TS19, RNA in situ) PMID:14618397; (TS19, northern) PMID:14618397; 2 more
- Map3k7: (TS18, immunohistochemistry) PMID:12711537
- Cldn7: (TS17, immunohistochemistry) PMID:22275141
- Mlxipl: (TS19, RT-PCR) PMID:18554416
- Rbms3: (TS17, immunohistochemistry) PMID:22372950; (TS17, RNA in situ) PMID:22372950; 2 more
- Onecut1: (TS17, RNA in situ) PMID:9441665; (TS15, immunohistochemistry) PMID:19097184
- Neurog3: (TS16, RNA in situ) PMID:18924236; (TS17, RT-PCR) PMID:16306355; 19 more
- Hic1: (TS19, knock-in reporter) PMID:21309068; (TS19, RNA in situ) PMID:10072440
- Nkx6-1: (TS18, immunohistochemistry) PMID:10825208; (TS17, RNA in situ) PMID:16326147; 4 more
- Lurap1l: (TS19, RNA in situ) PMID:31323030
- Cpa1: (TS18, RT-PCR) PMID:1371010; (TS17, RT-PCR) PMID:1371010
- Cdh1: (TS16, immunohistochemistry) PMID:11960711; (TS16, immunohistochemistry) PMID:40081783; 11 more
- St18: (TS19, RT-PCR) PMID:18554416
- Cdh2: (TS15, immunohistochemistry) PMID:11784004; (TS15, immunohistochemistry) PMID:15689381
- P2rx1 (purinergic receptor P2X, ligand-gated ion channel, 1): (TS19, RT-PCR) PMID:18554416
- Isl1: (TS17, immunohistochemistry) PMID:16899237; (TS17, immunohistochemistry) PMID:10677506; 11 more
- Adam10: (TS16, immunohistochemistry) PMID:15739225; (TS15, immunohistochemistry) PMID:15739225
- Gtf2ird1: (TS19, immunohistochemistry) PMID:12971990
- Myt1: (TS17, immunohistochemistry) PMID:17928203
- Gip: (TS15, immunohistochemistry) PMID:21270265; (TS19, RT-PCR) PMID:21270265; 1 more
- Hs6st1: (TS15, RNA in situ) PMID:15499561
- Pbx1: (TS19, immunohistochemistry) PMID:11118899; (TS17, immunohistochemistry) PMID:18452912
- Mdk: (TS19, RNA in situ) PMID:1689730
- Prkci: (TS17, immunohistochemistry) PMID:27542690
- Podxl2: (TS17, immunohistochemistry) PMID:27542690
- Mir205hg: (TS19, RNA in situ) PMID:30982661
- Adam17: (TS15, immunohistochemistry) PMID:15739225; (TS16, immunohistochemistry) PMID:15739225
- Yap1: (TS17, immunohistochemistry) PMID:31323030; (TS17, immunohistochemistry) PMID:40081783
- Iapp: (TS17, immunohistochemistry) PMID:12049785
- Ins1: (TS17, immunohistochemistry) PMID:8625829; (TS17, immunohistochemistry) PMID:7493641; 16 more
- Fh1 (fumarate hydratase 1): (TS19, RT-PCR) PMID:18554416
- Ptprc: (TS19, immunohistochemistry) PMID:31323030
- Sst: (TS17, immunohistochemistry) PMID:7493641; (TS19, RT-PCR) PMID:1811941
- Sox12: (TS17, RT-PCR) PMID:16306355
- Gcg: (TS17, immunohistochemistry) PMID:21750032; (TS17, immunohistochemistry) PMID:31323030; 34 more
- Neurod1: (TS15, RNA in situ) PMID:10842072; (TS15, knock-in reporter) PMID:23408910; 1 more
- Cdh4: (TS17, immunohistochemistry) PMID:7493641
- Muc1: (TS15, immunohistochemistry) PMID:31323030; (TS19, immunohistochemistry) PMID:31323030; 5 more
- Sox4: (TS17, RT-PCR) PMID:16306355
- Nkx2-2: (TS19, RT-PCR) PMID:17448459; (TS19, RT-PCR) PMID:18554416; 1 more
- Hnf4a: (TS19, immunohistochemistry) PMID:17996499; (TS15, immunohistochemistry) PMID:17996499; 2 more
- Cdkn1c: (TS17, RT-PCR) PMID:16899237; (TS15, immunohistochemistry) PMID:16899237; 4 more
- Hhex: (TS19, RT-PCR) PMID:18554416
- Irx1: (TS19, RNA in situ) PMID:11520674
- Hes1: (TS17, immunohistochemistry) PMID:16899237; (TS17, RNA in situ) PMID:10842072

Further genes annotated to more specific terms (33):
Pygo2 Fgfr3 Smad9 Spry2 Spry4 Slc2a1 S1pr2 Smad1 Vim Sox17 Kdr Lhx9 Zeb1 Pcnt Spred2 Fgf9 Fgfr1 Ltn1 Hgf Pcbd1 Prorsd1 Bex1 Smad5 Sct Aldh1b1
Plagl1 Fgfr4 S1pr3 Spred1 Golga2 Tff3 Fgfr2 S1pr1
